Disease: maturity-onset diabetes of the young type 10
Species: Mus musculus
Database: Alliance of Genome Resources disease annotations
Description: A maturity-onset diabetes of the young that has material basis in heterozygous mutation in the INS gene on chromosome 11p15.5.
Identifier: DOID:0111108
Synonyms: MODY10
Parent terms: is a maturity-onset diabetes of the young
Evidence codes: IEA electronic annotation

Associated genes (2):
- Ins1 (insulin I): implicated via orthology, IEA based on INS (Hsa)
- Ins2 (insulin II): implicated via orthology, IEA based on INS (Hsa)
